Base Excision Repair
Homo sapiens, Harmonizome dataset Reactome Pathways

In base excision repair, an altered base is removed by a DNA glycosylase enzyme, followed by excision of the resulting sugar phosphate. The small gap left in the DNA helix is filled in by the sequential action of DNA polymerase and DNA ligase. (Gene Ontology, GO_0006284)

Link: http://www.reactome.org/PathwayBrowser/#/R-HSA-73884
Set type: pathway
Association: protein-pathway associations from curated pathways
Measurement: association by literature curation

Genes (20):
- APEX1 (apurinic/apyrimidinic endodeoxyribonuclease 1)
- CCNO (cyclin O)
- FEN1 (flap structure-specific endonuclease 1)
- LIG1 (DNA ligase 1)
- LIG3 (DNA ligase 3)
- MBD4 (methyl-CpG binding domain 4, DNA glycosylase)
- MPG (N-methylpurine DNA glycosylase)
- MUTYH (mutY DNA glycosylase)
- NTHL1 (nth like DNA glycosylase 1)
- OGG1 (8-oxoguanine DNA glycosylase)
- PCNA (proliferating cell nuclear antigen)
- POLB (DNA polymerase beta)
- POLD1 (DNA polymerase delta 1, catalytic subunit)
- POLD2 (DNA polymerase delta 2, accessory subunit)
- POLD3 (DNA polymerase delta 3, accessory subunit)
- POLD4 (DNA polymerase delta 4, accessory subunit)
- SMUG1 (single-strand-selective monofunctional uracil-DNA glycosylase 1)
- TDG (thymine DNA glycosylase)
- UNG (uracil DNA glycosylase)
- XRCC1 (X-ray repair cross complementing 1)
